# Human adenovirus 7 III

Organism: Homo sapiens
Source: Enrichr library Virus-Host PPI P-HIPSTer 2020
Set type: human proteins that interact, or are predicted to interact, with a virus or viral protein
Resource: http://phipster.org/

Genes (19):
- GRB2 (growth factor receptor bound protein 2)
- YWHAZ (tyrosine 3-monooxygenase/tryptophan 5-monooxygenase activation protein zeta)
- YWHAQ (tyrosine 3-monooxygenase/tryptophan 5-monooxygenase activation protein theta)
- ITGA4 (integrin subunit alpha 4)
- ESR1 (estrogen receptor 1)
- YWHAG (tyrosine 3-monooxygenase/tryptophan 5-monooxygenase activation protein gamma)
- CDK2 (cyclin dependent kinase 2)
- RBL1 (RB transcriptional corepressor like 1)
- SFN (stratifin)
- BAG3 (BAG cochaperone 3)
- STAT3 (signal transducer and activator of transcription 3)
- YWHAE (tyrosine 3-monooxygenase/tryptophan 5-monooxygenase activation protein epsilon)
- RB1 (RB transcriptional corepressor 1)
- YWHAH (tyrosine 3-monooxygenase/tryptophan 5-monooxygenase activation protein eta)
- YWHAB (tyrosine 3-monooxygenase/tryptophan 5-monooxygenase activation protein beta)
- RBL2 (RB transcriptional corepressor like 2)
- STAT1 (signal transducer and activator of transcription 1)
- SRC (SRC proto-oncogene, non-receptor tyrosine kinase)
- TRIB3 (tribbles pseudokinase 3)
